# CDK2 (cyclin dependent kinase 2) (part 1 of 2)

Organism: Homo sapiens
Source: KEA3, prePPI library
Content: binding partners predicted by PrePPI

Interacting proteins (3928):
CNKSR2, TOM1L1, RHOD, DCAF8L2, EYA4, MRPL35, ARHGAP45, TLK2, DENND6A, SH2D3A, EIF3M, AP3S1, EHMT1, ARHGEF3, EPHA1, CAMK1D, EZH2, GRK7, KAT6A, PBRM1, IPO5, HOXA1, CRNKL1, PRDX6, COPS3,
RAB11A, RBBP5, ERBB4, HELLS, CSNK1A1L, BCL6, FRS2, BAZ1B, EXOSC4, STOML1, HOXC11, DGKZ, SRSF8, RPL27A, MEPCE, MFAP1, CDK11B, BRIP1, DST, HINT3, MARK3, SUCLA2, POLE2, CTNNB1, H1-1,
PDZD8, POLR2G, PSMC1, TRMT112, EIF5B, HOXC4, POLA1, KCNAB1, APOD, FOXG1, MIOS, DPH2, ARHGDIA, SGK3, IL2RA, MAPKAPK2, RPS18, SEPTIN9, PTPRF, BMPR1B, MRPL47, PDE4D, SP1, TAF1, EXOSC9,
NME1, CCT3, NANOS3, CEP43, DNAJA2, VAX1, GTF3C2, PPP3CA, TCEANC2, TRAF7, WHRN, H1-10, FKBP11, RPS27A, EPHA4, TEK, SEBOX, TIAM2, RBBP4, ING4, CNPPD1, MRPL30, CKS1B, MGAT2, PTOV1,
DHX15, TOP1MT, ARHGDIB, IL15RA, SUCLG2, RIMS1, OGA, RALGAPA1, KMT5A, SDCBP, EEF1E1, ADCK1, PPFIBP2, TMEM62, ANAPC5, CRCP, DRG1, MCOLN3, ARHGEF39, RAB15, CHMP3, E2F4, TLN2, SH3RF3, AKT3,
RANBP3, SEPTIN10, USP5, CDCA3, SCYL2, POLR2F, H2BC3, CUL3, TRIM24, DYNLL1, ACTR6, LAMA1, METTL1, RAD52, NLK, ATP5PO, TIMP1, RPL7, DNMT3B, ABL2, NOX5, RPL23A, RAB5C, RAB5A, FUT8,
DLG1, HOXB13, MAP2K2, PABPC1, TADA2A, RAB12, TBCK, SH2B2, SHC2, TRAF6, RAB27A, NPAT, FRMPD1, SDE2, CFAP221, ZCCHC17, CAPZB, MAGI1, MATK, RPL32, PTPN9, PTGES3, MAPK11, SMAD1, PKNOX2,
NCAPG2, BRPF3, ATP6V0B, ARHGEF1, ARHGAP31, INCA1, GNAI1, ANP32E, CDK7, GABPB2, IGFBP5, EEF1A1, TAF8, ARHGEF26, DEPDC1, PEX1, SLC25A17, ANP32A, ACD, BRSK2, PALS1, GAS2, ILK, WIZ, TFAM,
UVRAG, HARS1, COPZ1, NNT, RBMY1A1, CAMK1, NOTCH2, CSDE1, BRF1, FBH1, EXD2, ARL3, SMARCA4, ASB7, DDIAS, IMPDH2, CDCA5, IRAK4, GSTA1, HSPA12A, TXNDC16, PSMG1, NAXD, SEC61G, TBR1,
RAB28, BRCC3, EXO1, PLCB2, DAXX, GTF2I, MTHFD1, MYB, MRPL27, TSSK3, NANOGP8, DAZAP1, HOXB8, EIF3F, GRK1, RAB2A, ARL5C, BMX, SRBD1, IMPDH1, POLD2, CCNE1, PSMD9, POLR2D, SNX1,
NRAP, ACLY, UBXN7, SPSB1, BRD7, AHNAK, SRCIN1, TRMT2A, ARPC1A, PAK4, CHD1L, AIP, CARMIL1, RHOB, TSFM, DHX9, CDKN2A, ERVK-18, RBM34, CHST14, PLEKHF2, DNAJA1, PSMD3, RELA, PPP2R5C,
WDR20, DUXA, RPP25, MAP3K3, PMPCB, SPDL1, MAPK6, BOLL, MRPL45, SORT1, ERCC2, DNAAF2, TNS3, RSBN1L, CEP78, EPB41, LRWD1, GYS2, WDR4, DDX27, SRSF9, TEAD2, ANKZF1, CDK2, PAX4,
HOXC10, GFM1, MTHFR, ALKBH5, SNX19, PRKAA2, CRABP2, STAT5B, PKN3, STRADB, PDIA4, BMAL2, CMAS, MACF1, HIGD1A, DRG2, HSPA14, CDKN2B, PPP2R5B, RASL11A, KIFBP, COBL, AGAP6, SMARCE1, RAB33B,
CACNA2D2, MSX2, FLG2, PUS7L, WRNIP1, CDCA7L, KCTD15, NKX6-3, CDK11A, CRY1, VSTM4, SYAP1, FCHSD1, ERN2, SIX5, ANKRD13C, LDHA, GEMIN5, HORMAD2, KCNQ2, PDHB, TFG, ANKFY1, ARHGAP1, PATZ1,
CACHD1, ATP6V0A2, PRKACG, PSMA3, RPP25L, ESRRA, API5, ZUP1, DDX46, LAMB1, GNAQ, CAMK2D, PNPT1, EVI5, PSMC6, CUL5, ANKRD37, FOXN3, USH1C, PTPN3, CDC25A, MCF2L, GPN2, EIF3B, NUSAP1,
GBX2, MAST4, ARHGEF18, ARID4A, ANKRD16, FLYWCH1, PKD1L1, ADNP, DEK, VPS50, USP14, RPL11, ACTB, NCOA5, EPS15L1, CCNF, USP7, ANKRD49, RASA1, FLT1, IRX4, HDAC1, GLI2, CRADD, PSMD14,
MAP3K9, CREBBP, TRMT61A, EXOSC6, SYMPK, PGR, CAMK1G, PHAX, HMGCR, STK38L, SLC30A9, UBA1, UTP6, EIF4A2, ZZZ3, KCNC3, TERF2, PLAGL2, ANAPC11, EPB41L2, UBE2V2, RAB35, TEX30, RPS15A, ARHGEF10L,
SRSF4, ARFGEF3, TTLL12, IRX1, KCTD1, PCMT1, IRAK3, GRAP, DIRAS1, RCOR1, UBE2V1, EXOSC7, RAD23B, ZNF655, PKN1, TUBB2B, TTN, DHRS1, ATP5F1A, UBE2K, HOXB7, FH, P4HA1, CUL2, NFYA,
ZBTB2, PRKY, BTG3, DEAF1, RHOC, ERCC8, RCCD1, PEAK1, AGAP2, MARCHF10, CNTD1, ATP5PD, KCNC1, DUS3L, HRNR, WDR33, GPX4, DIMT1, ASB18, DCLK1, DDX1, FUBP1, DCTN1, RSL24D1, MTPAP,
NCK1, POLR1G, ABCE1, MRPS35, PDRG1, P4HB, TPM2, MYL12B, TOMM70, RBM7, ATP5F1B, GGA3, CDK5, PIK3R4, MAPKAPK5, KIF2A, SMAP1, HINT1, RAN, ENOPH1, ASB6, PSKH1, CCNT1, TYMS, PRKG2,
TRIT1, PNKP, EIF3H, MAPKAPK3, VCL, MYO3B, ITGB4, CNKSR1, RND3, BAX, RPA1, GNAT1, STK38, RBM20, NSMCE1, BMPR1A, TENT4A, HOXA7, FGF10, AIMP1, GPX5, ATP1A4, EIF2A, RPS6, MARK4,
TRIP13, HTATSF1, GUCY2C, DYNLT2B, VPS4A, USF1, ALX1, IQSEC2, GPN1, RPH3A, RBM11, AP3S2, AZIN2, CDYL, PEAK3, PACSIN3, ELF4, ATP6V1C2, COPB1, APP, GART, MINK1, MYBL2, NTRK2, PIN1,
PDE12, RPS10, KCNJ13, ABCC3, KCTD20, AAGAB, GCN1, SEZ6L, MRAS, TBC1D8, HAPLN2, RGS19, CDX2, IPO7, NOS3, ASB16, ZFP64, IL20RA, PTPN21, ASAP1, THOC3, STX2, MGAM2, SLC25A37, FAM124A,
SIRT2, PTMA, CHRNE, CAMKK2, MLST8, NUP37, ATP6V1D, ATG16L1, SH2D1B, KPNA5, SND1, H1-6, SOCS3, NRAS, RAB9B, TESC, RND2, PPIA, PTP4A2, CKS2, MED1, H1-0, UBR2, PSMB6, RREB1,
RAB41, MAPRE1, DUSP11, WASL, STAT3, SEMA3F, OTUD4, SUPT16H, RHOH, CDC42, UCKL1, RBBP6, NOTCH4, CSNK2A1, PHF8, RHOG, ERGIC2, SNRPD2, RAB3D, ANAPC7, NUF2, LCK, GLO1, CDC16, M6PR,
DEPDC1B, WDR1, HUS1, BRF2, CDH2, DHX33, ZPR1, MYOF, RPS17, TXK, ARHGAP11A, MYL6, EIF5, GNAL, KAT14, EFTUD2, MTFMT, PIH1D1, RRM2B, PPIH, HMG20A, ORC2, INTS14, ACTA1, IRS2,
PSD, ARHGAP19, TIGD3, HGF, MRPS15, PFDN2, RANBP1, ATP6V1B2, NUP133, KLHL42, RAB40B, ATAD2, CLTA, NOB1, CETN1, MTMR2, RACGAP1, DLGAP5, SBK1, RABL2A, MEX3D, CTSA, FBXO5, NUS1, DNAJA3,
MPP3, TNRC18, CDC42BPG, AQR, WDHD1, FARP2, SEPHS1, PROP1, UBQLN1, GPR78, TNK2, NIP7, PLK2, RPS13, NR1H2, RPL8, RASAL1, RBM19, CHD4, EIF3E, CYTH1, STAG2, SSR4, SLF1, VAT1,
AMBRA1, SH2D5, LHX9, BRD1, EIF3I, CLUH, TNNI1, SMAP2, DRD2, PLEKHG4, ARF5, NSF, POLR2E, FHAD1, USP37, VSX2, PLD2, RAF1, PKIA, NPR2, GRK4, SENP2, NOMO1, PTPMT1, DBN1,
ESCO2, GSTM4, TSPYL2, RHOA, ABI1, ILKAP, PPM1G, CXADR, DDX6, POU6F2, PLEKHA2, CSTA, WRAP73, GNB5, SAMHD1, PSAPL1, XPOT, YBX1, TOR1B, SF3A1, CPXM2, TNS2, IQSEC1, CCL26, BANK1,
MCM3, RASGRF2, POGK, RCC1, CDCA8, GUCY2F, NTAQ1, WDR53, SHROOM1, PKMYT1, COQ8A, PRMT1, NPHP1, CDC45, SIPA1L1, NKX3-1, SMAD2, RAB10, ILDR1, RUNX1T1, WDR70, SEPTIN1, LRRC42, LSM10, TAF5L,
CLIP3, PDCL, TOR3A, TRRAP, UCK1, TYW3, FLNB, FOXA1, KRR1, RABIF, TAF6L, PITX3, NEK7, GNA15, WEE1, RAB8B, KMT2E, KHSRP, LMX1B, NPLOC4, CRKL, TBPL1, NAA20, SEC31A, MRPS18A,
STAT5A, GPAA1, GORASP2, HIPK1, CGRRF1, INPP5D, ASPG, BNIP2, ALDOA, MTF2, SCYL1, COL18A1, RPUSD2, FOXM1, VPS53, HTRA2, RHBDD1, FBXW7, CTNNBIP1, PTP4A1, YBX3, HADHA, CYCS, PSMA4, CDKL2,
SRSF6, IGF2BP3, RIOX1, SDF2L1, SPRED2, S100A11, GSK3B, SOS2, GLIPR2, ONECUT1, MAK, ANKRD17, SPECC1L, KLHL7, RASA3, GINS3, POLR1F, TAOK2, AXIN2, TSSK2, PLEKHA6, XPO6, DDX39A, CHERP, NR2C2AP,
DNAJC9, NR2F2, ATXN1, PTPRU, NIM1K, ALG5, ULK3, NF2, GRSF1, H3C13, TBK1, SCML2, PALB2, CHEK2, VEGFA, NDC80, SHQ1, DDX49, FANCG, RHEBL1, POLL, NOL9, SMAD5, MAK16, CERS5,
RAB43, GMFG, DKC1, VBP1, TRIM37, PRPF19, MPZL1, ERAS, TAOK3, LPCAT1, SH3RF1, PHB1, ZBED4, HSPA2, MOS, METAP1, INVS, DSG2, TCIRG1, ANKRD26, TSR1, RBM4, GNB1L, EIF2S1, MRPL9,
EME1, OSR2, RHOU, THBS4, SLC4A11, WDR43, UEVLD, RPS6KB1, HACD2, RBM28, IFT27, ITSN1, CHAF1A, NHP2, ATM, MIER3, VIM, SIK3, RASA4, USP46, TRADD, SHC1, CNOT10, RPL36A, DUSP13B,
PSMB7, TP53RK, LARP4B, DIPK1A, RAD51AP1, RAB6C, IRAK1, PRKX, SCYL3, NAP1L4, KLHL21, PSMG3, ISG20L2, KANSL3, ARL8B, RIOK1, NABP2, CLTC, CCNG2, ALDH1A2, E2F7, FBXW11, SEMG1, VRK3, INHBA,
EPHB4, C2CD5, KCNK15, SIAH2, PSMD10, OPLAH, CLK4, RIOX2, ROR1, CFTR, OFD1, RPS21, MOB3C, RBM10, RIPK3, PPFIA4, ACP6, MYSM1, RAB22A, GEM, DCAF13, KCTD6, ANKRD50, H3-3A, KCTD8,
MVK, FBXO4, ACAP2, MAPK9, TPT1, PHF10, MDC1, PSD2, GARS1, MUSK, SCN7A, GSTO1, BCKDK, BMP3, DDX21, MADD, COG5, EPHB1, EIF4A3, RBM22, SHD, SIPA1, FERMT1, RABL3, NPEPPS,
NCOR1, TRIM35, POLD1, AGAP5, KDM8, PODXL, EIF3A, BUB3, HOOK3, PTBP2, WDR54, ID3, NKIRAS1, LAMC1, DDX47, PITPNB, SART3, SQSTM1, POLH, ALKBH6, NIFK, R3HCC1L, TLNRD1, EIF4A1, CNOT7,
INTS12, PDE6D, CEP72, UCHL5, CALR, CAB39L, GNAT3, ANKMY2, GMPPB, FABP5, RBM3, UGGT1, DOCK1, RAP1GDS1, SFPQ, CYB5B, MRPL28, WDR5, UBE2L3, GNL3, BRAF, HYOU1, BORA, RAB27B, TBL1Y,
RASL11B, PIM2, H2AC12, CCND1, RAB13, TIMM44, CASK, PNO1, ATP2A3, E2F6, CAMK2B, RP2, GRIK5, RND1, TP53BP1, APEH, MAP3K8, BTK, CCNL1, MBD3, COPA, CCND3, PPP2R5E, RIT2, GAS2L1,
MARCKS, RAB19, NFYC, SLC25A24, EIF2B2, KIF2C, SLC22A23, USP3, KCNRG, RAD54L, S100A8, USP10, RBMY1B, SAMD8, HADHB, LCLAT1, RUVBL2, PARN, RAD51D, H2AJ, FAM120A, UTP25, IGHV3-11, NKX6-2, HOXD1,
DTX2, NMT1, CERS6, EXOSC2, SLC25A3, CANX, PAFAH1B1, NCAN, RIPK2, CAMK2A, BTRC, STK17B, CYP2S1, STYK1, RAB3B, WNK4, GPR55, HNF1A, GFI1B, HK1, ACOT11, LIMCH1, RABL6, CSTF2, CDKL4,
PM20D2, PPP1R14B, MOCS3, H2BC21, SPOUT1, ADAMTS13, MAPK10, PLEKHB2, PAAF1, MDM2, NAGA, PRKCQ, DFFA, FANCM, BOP1, DCD, HOXB5, CECR2, MYO18A, CDC34, RPS6KL1, PSMD11, LMTK2, SSB, THOC6,
CSNK2A2, CENPT, HRAS, PEAR1, CSE1L, ASPM, BAIAP3, TFDP1, NAE1, MYCBP2, EXOSC3, ANGEL2, MAPRE2, LONRF3, PLEKHG3, PXK, IDH1, HSPA4, CEP76, EYA3, MORF4L1, POLR2I, HMGB2, MTA2, CCNQ,
NME6, MYH9, DBR1, RFC1, SCO1, ARHGAP6, SOX2, ECT2L, HOOK1, DTYMK, CCT4, WDR74, FIGNL1, PTPRC, GGA1, RPL4, SGO1, PDGFRB, RAB40C, MARK1, RMI2, MAP3K12, CCNO, METTL13, YEATS2,
PMM2, ADCK5, UPF3B, TEAD4, ASH2L, HIPK3, CHD3, CACNA1F, ESX1, CDKN3, ENY2, TOMM40, HOXB9, TPP2, FOXO1, EXOC8, WDR18, MYLK, S100A6, EEF1G, TAF5, PPID, RBM17, KRAS, GATA4,
NEIL3, MCM9, TDG, NOL10, YWHAE, CDK14, FGFR3, RPS4X, POLR2A, PSMA5, KCNIP3, UBTF, STK32A, TSN, MRPL21, BCKDHB, STRADA, FLNC, DPRX, IVNS1ABP, TOPBP1, LEMD3, TP73, RHOT2, NAT10,
PRMT3, CDKN1A, FGD5, HSPE1, NAXE, BRD9, TIE1, PSMD4, SEPTIN6, CENPBD1P, PRMT5, CDK3, TUBB2A, RAC3, CDK19, GATA2, SRPRA, RASL10B, EMX1, IGHV3-23, MIB1, MAP4K1, PSMD2, RBM18, ERBB3,
NADK2, WDR6, ISX, PLEKHA7, SLX4, ARID2, RSL1D1, NUDT15, H2AC21, PIAS4, HDGF, POLR1C, MAP3K10, HELQ, SLC30A5, NKIRAS2, DLC1, RFXANK, ANHX, AMD1, RCC2, SRC, GNA12, CDK17, VPS26C,
NGLY1, DNAJC13, FER, CLTCL1, NOL8, PLEKHH3, REL, KCNK6, PRPF8, POTEI, EPHA6, CDC14A, OGFOD3, DDX3X, LSM14B, CYTH3, RNMT, DDX11L8, STAT6, RPA2, POLR2H, GALK1, RAB25, ASF1A, MAP2K6,
PRKACB, METTL17, DUSP12, MEIS3, GAR1, NEK1, TNIK, PAK1, RPS6KA1, TK1, FAM234B, SH3TC1, TCF19, RPS27, CAMSAP1, LMO7, PWP1, AGAP3, MLLT1, NKX6-1, YWHAB, REST, SH2D2A, NKX2-2, ZCCHC7,
TPX2, VDAC2, TTF2, STK40, SKAP1, RASGRF1, USP39, MVD, FANCL, PEX19, ULK2, MGST1, KCNK9, CTNNA1, GOT1, SDHC, ARPC2, THOC1, FOXK2, ACTL6A, TSNAX, GRK2, PPA1, DMBX1, SATB2,
NFYB, UBR7, PITHD1, GTF2F1, PLRG1, RTKN, CUEDC2, KCNK1, CCP110, CHD1, HECTD3, LIG1, KCNK7, SCN5A, SPC25, TBC1D31, KPNA2, KIF20B, TCEA1, UBTD1, NEK3, TGFBR2, DOCK7, SRP9, ASZ1,
PRPF18, IKBKE, NET1, KIF26B, CDC5L, YWHAH, ERLIN1, PDPK1, GOSR2, WDR7, EXOSC10, RSPRY1, MEOX2, PCNA, FCF1, EPHB3, NTMT1, PLEKHG7, RALB, CDC123, NUDT12, ATP6V0C, UHRF2, CASP10, DIPK2B,
PLA2G1B, DBF4, H2AP, CDKL3, CEP41, PGD, SEPTIN7, MCM7, TSG101, RASL12, CDADC1, IMP4, SMC2, TIMM9, TRIO, ARPC3, PRDX1, NFATC4, NGEF, SHOC2, OPRD1, WDR3, TUBG1, CTNNAL1, UBL4A,
RAB38, NALCN, PRPF4, SKP1, ARFIP1, STT3B, RAB4A, VPS39, JAK1, RNF167, PMS1, SEC23A, RBMS1, R3HDM1, SCMH1, ZC3H7A, ARGLU1, DDX23, CBX1, PDGFD, RAB40AL, LRCH1, REC8, GSTK1, PPTC7,
NEDD9, TCF3, SYNPO, HCK, ZKSCAN2, BCL2, ARHGEF28, CCNG1, NUMA1, AURKB, NDUFA9, DERL2, RBM45, KIF18A, DENR, CDK4, BCCIP, ARL14, LMTK1, LSG1, MEIS3P2, RERG, KCTD19, ALDH18A1, TNKS2,
HSPA8, DIPK1B, IKZF2, PDHX, HSP90AB1, JAK3, PAX7, PRKAR1A, ASTE1, ASB4, PFDN5, PPM1B, USP21, DMAP1, SLBP, SRSF1, ATP11B, NTRK1, EIF1AD, AKT1, GPX3, AVP, SLC25A40, BCS1L, RAB18,
TRAPPC2, CBS, KCNAB2, STK26, DPYSL2, ANP32B, ABCC4, FGFR2, NME2, ANKRD40, PPP5C, POLDIP2, TP53, CSNK1D, DBNL, RAB39B, MYO5A, GRK5, ALDOC, SNRPB2, LSM1, RAP2B, FGD2, CBX5, DUT,
AURKAIP1, PDIK1L, SHC3, STARD7, MOB1B, KCNH2, BSX, PRMT7, EPHA2, ABCC9, RPSA, NF1, ORC4, DOK3, DPH6, XAB2, ANAPC10, RAB4B, ATIC, RFC3, CCT8, MELK, SEC22B, FGR, TPCN1,
KPNA6, WDR76, COPS4, PAX1, DAB2, SNX27, GTF2H3, POLG2, MRE11, NUDC, MSN, ATP5F1D, PPOX, ADCY3, POLR3C, CPNE7, CEP97, SEPTIN14, PSMB2, CASP8, RPS23, AKT2, YES1, CLP1, SENP5,
KATNA1, SIK2, OAZ1, SUGT1, IQGAP1, TRIM28, HORMAD1, PFKP, PLEKHG5, ANKRD27, NUMB, PAPOLG, KCNIP4, SPAG7, NUDCD1, FZR1, PHLDB1, ZEB2, HDLBP, OPA1, CAMTA1, NUDT1, WNK1, SPIN4, PSMD6,
CAMKV, CAMTA2, SFMBT1, RHOF, RAPGEF2, GNAO1, MBTD1, APLF, SAMD4A, PIP5K1A, POLR3H, LIMK1, TSC22D1, ASB10, GATA3, NBN, GPR132, GRB2, CRISP1, HOXA2, SCGB2B2, TNFRSF4, PRKACA, TAX1BP3, ACVR1,
CDKL5, HOXD13, WARS1, NFKB2, TTC27, ARHGAP4, BNIPL, ABCF2, FAM133B, CLIC4, MCM5, BUB1, AP1B1, EPHB6, MID1, KNTC1, PRKAG2, C1QBP, PTCD1, UBA6, ARHGEF37, CCND2, GNAZ, PEBP1, HDAC3,
JUP, SASS6, FBXO31, PTK2B, PKN2, DHRS2, FOXE3, HOXA5, VRK1, PDCD6IP, RASL10A, TMEM115, NCAPD3, PAPOLA, PGP, LIMA1, SSTR3, ABR, ATP6V1G1, TMED8, TPD52L1, ANKRD12, IDH2, AK2, CDK2AP1,
TNK1, MITF, BARX1, NCAPD2, TAGLN2, POLE, PSMD8, RAB23, STK11, FLT4, PRC1, TMPO, FANCD2, TGFB3, KDM1A, HMX2, PRPF3, COPS2, NSMCE2, PPP1CC, CAD, RHEB, EIF2AK4, PTGER1, ZHX3,
CNOT4, IQGAP3, SSBP1, CASP2, RAB7B, SMS, RPL7L1, ANAPC2, PHF13, PYDC1, POC1A, ERCC1, HOXD10, GTF2E2, SIX1, AGFG2, PRP4K, ITGB1BP1, MAPK8, DNAJB11, RPIA, NRBP1, KCNK17, SMC6, DYRK1B,
TMEM54, FRMD8, RAD9B, SYK, RAB37, ORC5, RASD2, NAA10, CDCA2, ELOA2, AQP1, UHRF1, BTBD9, KCNQ1, LHX2, EWSR1, TRAF5, GAPVD1, ENO2, GGA2, BCAR1, SPTLC1, PCYT2, ROCK2, ATL2,
HOXB1, MAZ, ARHGEF38, UBE2G2, WDR12, MED25, ABCA1, RHOV, MRPL38, GTF2H1, CENPA, RAP1GAP, MSH5, MAP4K3, TDRD3, MLX, SIX4, TIMM50, NEK11, CENPO, MT-CO2, CDC7, STIM2, CDK16, PPME1,
TDRD7, ROR2, DEDD, GTF2H2C, GTF2A2, SNRNP25, ASAP2, PSD4, ECT2, PDIA6, ARL11, GADD45A, FOXRED1, CSNK1G1, APOA1, SSU72, CDCA7, NPR1, TSSK4, RPL6, GATA5, STN1, SRPRB, LATS1, RAB44,
VARS1, MAP3K19, UQCRFS1, METTL5, COPG2, CSNK1G2, DCTPP1, GNB1, USP42, CCNYL1, PKD1L2, DNAJC8, MAPKAP1, IGSF3, PDS5B, MESD, MYO6, UBE2M, TXNL1, KCTD5, CNTROB, TUBB1, DUSP3, KCTD17, UNG,
LIMK2, RNF4, PPP1R3B, QARS1, PROX1, DDX28, GSC, SAP18, CTDSPL2, FRK, SWAP70, MAP2K3, SHF, HOXD4, MCM2, ARHGEF4, PPP1R27, CATSPER3, FES, ANKEF1, RAB31, LMNA, PTPN11, KYAT1, FAM111A,
NDUFS4, SMARCAD1, AP2M1, EEF1D, AAAS, PRDX3, ZAP70, KYAT3, STK39, COG7, TUBA1B, ELP3, SRM, DDX51, EMSY, PPIF, UQCRC2, TBL1X, TCP1, ATR, CUL4B, TOP1, RB1, ZWINT, CACYBP,
NANOS1, CSK, TGFBR1, NKX2-5, KTI12, PPP2R5A, NUMBL, CDK20, ACTR5, GORASP1, SUV39H2, TAF11, FOXO4, SEPTIN2, GALNT10, LIN7C, KCNT1, CHAC2, PRKAG1, TALDO1, PWP2, DDX12P, AHCY, KLF10, PPP1R12C,
DUX4L9, ANTXR1, ARF3, POT1, SUPT4H1, RPS6KA4, DLAT, RAB36, HMBOX1, MKNK1, RALA, TPR, ITSN2, REM2, EIF4EBP1, PRKCH, PARD6G, PEX14, AGAP1, MAP3K11, CD2AP, MRPL39, MCM4, NEK10, EGFR,
FARP1, LMNB1, PGK1, TAF1L, ACIN1, TBC1D22B, GGCT, DUSP4, FGD6, NKX2-1, BCLAF1, PTP4A3, DDR2, DMC1, CDX4, RYK, NUDCD3, NR6A1, HCLS1, SPTAN1, MAPK15, MNAT1, AFAP1, GSTT1, EIF5AL1
